Gene list: mhc class i protein complex
Species: Homo sapiens
Database: Harmonizome dataset GO Cellular Component Annotations 2015
Description: A transmembrane protein complex composed of a MHC class I alpha chain and an invariant beta2-microglobin chain, and with or without a bound peptide antigen. Class I here refers to classical class I molecules. (Gene Ontology, GO_0042612)
Link: http://amigo.geneontology.org/amigo/term/GO:0042612
Set type: cellular component

Genes (7):
- AZGP1 (alpha-2-glycoprotein 1, zinc-binding)
- B2M (beta-2-microglobulin)
- HFE (homeostatic iron regulator)
- HLA-E (major histocompatibility complex, class I, E)
- HLA-F (major histocompatibility complex, class I, F)
- HLA-G (major histocompatibility complex, class I, G)
- MR1 (major histocompatibility complex, class I-related)
